# Childhood Onset Dystonias

Organism: Homo sapiens
Source: Harmonizome dataset DisGeNET Gene-Disease Associations
Set type: disease
Association: gene-disease associations curated from genetic association studies
Measurement: genetic association by data aggregation from genome-wide association and other genetic association studies

Genes (13):
- ALDH5A1 (aldehyde dehydrogenase 5 family member A1)
- GCH1 (GTP cyclohydrolase 1)
- GLRA1 (glycine receptor alpha 1)
- GNAL (G protein subunit alpha L)
- KMT2B (lysine methyltransferase 2B)
- KMT2D (lysine methyltransferase 2D)
- MECR (mitochondrial trans-2-enoyl-CoA reductase)
- MED20 (mediator complex subunit 20)
- NDUFAF6 (NADH:ubiquinone oxidoreductase complex assembly factor 6)
- PRKRA (protein activator of interferon induced protein kinase EIF2AK2)
- THAP1 (THAP domain containing 1)
- TOR1A (torsin family 1 member A)
- VAC14 (VAC14 component of PIKFYVE complex)

Link: https://www.disgenet.org/browser/0/1/0/C0752202
